polymeric cytoskeletal fiber
Bos taurus, Gene Ontology annotations

A component of the cytoskeleton consisting of a homo or heteropolymeric fiber constructed from an indeterminate number of protein subunits.

Identifier: GO:0099513
Parent terms: is a supramolecular fiber; part of cytoskeleton
Child terms with annotated genes: outer dense fiber (2); microtubule (260); intermediate filament (113); actin filament (68)
Aspect: cellular component
Further genes annotated only to more specific terms: 437
Evidence codes: IEA electronic annotation

Genes annotated directly (2):
- ODF1 (outer dense fiber of sperm tails 1): located in, IEA
- DST (dystonin): located in, IEA
